Organism: Homo sapiens
Source: Probes & Drugs

Targets (7):
- ALDH1A1 (aldehyde dehydrogenase 1 family member A1): biochemical pActivity 6.35
- CYP3A4 (cytochrome P450 family 3 subfamily A member 4): biochemical pActivity 4.5
- EHMT1 (euchromatic histone lysine methyltransferase 1): biochemical pActivity 5.77
- EHMT2 (euchromatic histone lysine methyltransferase 2): biochemical pActivity 6.3
- HPGD (15-hydroxyprostaglandin dehydrogenase): biochemical pActivity 5.0
- HSD17B10 (hydroxysteroid 17-beta dehydrogenase 10): biochemical pActivity 6.25
- RORC (RAR related orphan receptor C): biochemical pActivity 4.95

Compound: azodicarbonamide
